Organism: Danio rerio
Source: Alliance of Genome Resources disease annotations
Evidence codes: IEA electronic annotation

Associated genes (2):
- fgfr1a (fibroblast growth factor receptor 1a): implicated via orthology, IEA based on FGFR1 (Hsa)
- fgfr1b (fibroblast growth factor receptor 1b): implicated via orthology, IEA based on FGFR1 (Hsa)

Disease: hypogonadotropic hypogonadism 2 with or without anosmia
A hypogonadotropic hypogonadism that has material basis in heterozygous mutation in the FGFR1 gene on chromosome 8p11, sometimes in association with mutation in other genes.
Identifier: DOID:0090083
Synonyms: HH2; KAL2; Kallmann syndrome 2
Parent terms: is a autosomal dominant disease; is a hypogonadotropic hypogonadism; is a Kallmann syndrome
